Ferroptosis suppressors, FerrDb: gene and evidence
Organism: Homo sapiens

MITF: Ultimately, pharmacological inhibition of β-catenin or MITF increased the efficacy of anti-PD-1 immunotherapy in preclinical xenograft tumor model by promoting ferroptosis [MITF inhibits Ferroptosis; validated; PMID 36429010]
CTNNB1: Ultimately, pharmacological inhibition of β-catenin or MITF increased the efficacy of anti-PD-1 immunotherapy in preclinical xenograft tumor model by promoting ferroptosis [CTNNB1 promotes MITF, MITF inhibits Ferroptosis; deduced; PMID 36429010]
JUP: Ultimately, pharmacological inhibition of β-catenin or MITF increased the efficacy of anti-PD-1 immunotherapy in preclinical xenograft tumor model by promoting ferroptosis [JUP promotes MITF, MITF inhibits Ferroptosis; deduced; PMID 36429010]
KDM1A: Knockdown of KDM1A promoted the ferroptosis sensitivity of lung cancers [KDM1A promotes c-Myc, c-Myc inhibits HOMX1, HOMX1  promotes Ferroptosis; validated; PMID 36357457] Inhibition of LSD1 induces ferroptosis through the ATF4-xCT pathway and shows enhanced anti-tumor effects with ferroptosis inducers in NSCLC [KDM1A inhibits ATF4, ATF4 promotes xCT, xCT promotes Ferroptosis; validated; PMID 37923740]
AEBP1: The data showed that inhibition of AEBP1 promotes ferroptosis of oral cancer cells [AEBP1 promotes (JNK/ P38 /ERK), (JNK/ P38 /ERK) inhibits Ferroptosis; validated; PMID 36352396]
BBOX1-AS1: Inhibition of BBOX1-AS1 reduced cell proliferation, slowed cell invasion and migration, and promoted apoptosis and ferroptosis in vitro [BBOX1-AS1 inhibits miR-513a-3p, miR-513a-3p inhibits SLC7A11,SLC7A11 inhibits Ferroptosis; validated; PMID 36216119]
MIR2115: miR-2115-3p inhibits ferroptosis by downregulating the expression of glutamic-oxaloacetic transaminase in preeclampsia [MIR2115 inhibits GOT1, GOT1 promotes Ferroptosis; validated; PMID 36279730]
USF2: Upstream stimulatory factor 2 inhibits erastin-induced ferroptosis in pancreatic cancer through transcriptional regulation of pyruvate kinase M2 [USF2 promotes PKM2, PKM2 inhibits Ferroptosis; validated; PMID 36210578]
PKM2: Interestingly, PKM2 also negatively regulated ferroptosis and PKM2 knockdown markedly impaired the effects of USF2 on lipid peroxidation and ferroptotic cell death [PKM2 inhibits Ferroptosis; validated; PMID 36210578]
GLS: In contrast, GLS overexpression in tumor cells fully restored GBC proliferation and decreased ROS imbalance, thus suppressing ferroptosis [GLS promotes GPX4, GPX4 inhibits Ferroptosis; validated; PMID 36176239] Inhibition of SLC1A5 or GLS1 promotes ferroptosis in CRPC cells [GLS inhibits Ferroptosis; validated; PMID 37773303]
HRH1: The inhibition of H1R aggravated myocardial ferroptosis induced by DOX in vivo [HRH1 inhibits STAT3, STAT3 inhibits SLC7A11, SLC7A11 inhibits Ferroptosis; validated; PMID 36165929]
OMA1: These experiments demonstrate that Oma1 protects Cox10−/− MEFs against ferroptosis [OMA1 promotes Dele1, Dele1 promotes Atf4, Atf4 promotes GPX4, GPX4 inhibits Ferroptosis; validated; PMID 36113464]
DELE1: Similarly, depletion of Atf4 or Dele1 increased the vulnerability of Cox10−/− cells for erastin-induced ferroptosis [DELE1:+: Atf4, Atf4 promotes GPX4, GPX4 inhibits Ferroptosis; validated; PMID 36113464]
PYCR1: The present study clarifies that the proline biosynthetic enzyme PYCR1 is highly expressed and functions as a protumor gene for colorectal cancer cells resisting 5-FU by inhibiting apoptosis and ferroptosis [PYCR1 promotes SLC25A10, SLC25A10 inhibits Ferroptosis; validated; PMID 36104652]
ANGPTL4: Conclusively, these results suggested that ANGPTL4 had a radiation protective effect by reducing the accumulation of lipid peroxidation and restraining ferroptosis [ANGPTL4 promotes GPX4, GPX4 inhibits Ferroptosis; validated; PMID 36050447]
SHARPIN: SHARPIN promotes cell proliferation of cholangiocarcinoma and inhibits ferroptosis via p53/SLC7A11/GPX4 signaling [SHARPIN promotes (p53/SLC7A11/GPX4), (p53/SLC7A11/GPX4) inhibits Ferroptosis; validated; PMID 35968603]
PER1: Per1/Per2 knockout Affects Spleen Immune Function in Elderly Mice via Inducing Spleen Lymphocyte Ferroptosis [PER1 inhibits Ferroptosis; deduced; PMID 36361751]
PER2: Per1/Per2 knockout Affects Spleen Immune Function in Elderly Mice via Inducing Spleen Lymphocyte Ferroptosis [PER2 inhibits Ferroptosis; deduced; PMID 36361751]
MCF2L: Downregulation of MCF2L Promoted the Ferroptosis of Hepatocellular Carcinoma Cells through PI3K/mTOR Pathway in a RhoA/Rac1 Dependent Manner [MCF2L promotes GXP4, GXP4 inhibits Ferroptosis; validated; PMID 36330204]
BMAL1: However, the impact of melatonin on liver protection and anti-ferroptosis was offset upon brain and muscle ARNT-like 1 (BMAL1) knockdown with the notably blocked Nrf2-ARE pathway [BMAL1 promotes (Nrf2/ARE), (Nrf2/ARE) inhibits Ferroptosis; validated; PMID 36166594] To verify whether the Bmal1/Nrf2 axis were participated in inducing ferroptosis by nicotine, RNA interference (RNAi) was used to knockdown the expression of the Bmal1 gene (si-Bmal1, Supplementary Fig. 4 a b), which resulted in ferroptosis [BMAL1 promotes Nrf2, Nrf2 inhibits Ferroptosis; validated; PMID 37356350] Overexpression of Bmal1 repressed RSL3-induced ferroptosis in AML cells [BMAL1 inhibits EBF3, EBF3 promotes ALOX15, ALOX15 promotes Ferroptosis; validated; PMID 37271497] Moreover, our research results revealed that BMAL1 inhibited ferroptosis in AML cells through BMAL1-HMGB1-GPX4 pathway [BMAL1 inhibits HMGB1, HMGB1 inhibits GPX4, GPX4 inhibits Ferroptosis; validated; PMID 38703241] Overexpression of Bmal1 inhibited ferroptosis in DITD [BMAL1 inhibits Ferroptosis; validated; PMID 39067746] BMAL1 alleviates sepsis-induced AKI by inhibiting ferroptosis [BMAL1 inhibits YAP, YAP promotes Ferroptosis; validated; PMID 39303541]
CAPRIN2: The stable knockdown of CAPRIN2 in NPC cells enhanced erastin induced ferroptosis, while the stable overexpression of CAPRIN2 promoted ferroptosis resistance in NPC cell [CAPRIN2 promotes HMGCR, HMGCR inhibits Ferroptosis; validated; PMID 36276162]
HMGCR: Knockdown of HMGCR alleviated ferroptosis resistance in ECM-detached NPC cells, while ectopic expression of HMGCR promoted ferroptosis resistance in cells [HMGCR inhibits Ferroptosis; validated; PMID 36276162]
LINC00941: LINC00941 downregulation promoted the ferroptosis of ECM-detached NPC cells, which was partially rescued by CAPRIN2 overexpression [LINC00941 promotes CAPRIN2, CAPRIN2 promotes HMGCR, HMGCR inhibits Ferroptosis; validated; PMID 36276162]
BNC1: Mechanistically, BNC1 deficiency triggers oocyte ferroptosis via the NF2-YAP pathway [BNC1 promotes (NF2/YAP), (NF2/YAP) inhibits Ferroptosis; validated; PMID 36198708]
TRPM2: Silencing TRPM2 enhanced the ferroptosis of gastric cancer triggered by erastin and RSL3 [TRPM2 promotes NRF2, NRF2 inhibits Ferroptosis; validated; PMID 36238268]
